# tetrapyrrole binding

Organism: Homo sapiens
Source: Gene Ontology annotations
Aspect: molecular function
Evidence codes: IDA direct assay

Binding to a tetrapyrrole, a compound containing four pyrrole nuclei variously substituted and linked to each other through carbons at the alpha position.

Genes annotated directly (1):
- ABCB6 (ATP binding cassette subfamily B member 6 (LAN blood group)): enables, IDA PMID:17006453; IDA PMID:23792964

Further genes annotated to more specific terms (147):
GUCY1B2, CYP4X1, TDO2, CYP26B1, CYP46A1, CYP4B1, CYP2C9, CYGB, TBXAS1, TCN1, TPO, CYP1A2, EIF2AK1, HBG2, CYP2E1, CYP2W1, CYP2C8, CYP2S1, NOS1, DUOX2, SDHC, CYP8B1, NR1D1, HBE1, CYB5A,
CYP3A5, HBB, CYP2A7, CYP2A6, STEAP1, CYP2D6, CYP4A22, CYP19A1, CYB561D2, MMUT, CYP39A1, KCNH7, CYP4F8, THAP4, PTGES2, NOX4, CYP4Z1, CYP4F11, FLVCR1, HEBP2, CYB5D2, CBLIF, HCCS, HBZ, PXDNL,
CYP2A13, CYP4F2, MMAB, CYP27B1, CYP7B1, STC2, MB, CYP11B1, HBG1, CYP11A1, PTGS1, AMBP, CYP2R1, CYP26C1, SUOX, HEBP1, CYP2B6, NOX5, CYP17A1, CYP4Z2P, PTGS2, CYCS, BACH1, DUOX1, CYP3A4,
SLC48A1, GUCY1A1, NGB, CYBB, PXDN, PGRMC1, CYP51A1, SRC, GUCY1B1, CYP27A1, CYP4F3, SDHD, PGRMC2, IDO2, DGCR8, RSAD1, CYP2G1P, HBD, CYP4A11, STEAP4, CYP2F1, EPX, CYP4V2, MT-CO1, MPO,
CYP1A1, CYP21A2, FA2H, ADGB, NOS2, HBA1, CYP7A1, NOX3, CAT, IDO1, CYP26A1, CYP3A7, COX15, CYBA, CYP3A43, CYP27C1, STEAP3, CYB5B, CYP1B1, ALB, CYP24A1, PTGIS, CYP4F12, CYP4F22, CYP2C19,
CYP11B2, CYP2D7, NOS3, HBQ1, CYP2C18, HMOX2, MTR, CYP20A1, CYP2J2, JAK2, GUCY1A2, TCN2, CD320, HBM, HMOX1, CYB5R4, HRG, FLVCR2, CBS, CYP2U1, LPO, CYC1

Identifier: GO:0046906
Parent terms: is a binding
Child terms with annotated genes: heme binding (141); cobalamin binding (7)
